Organism: Drosophila melanogaster
Source: Gene Ontology annotations
Aspect: biological process
Evidence codes: IMP mutant phenotype

Genes annotated directly (2):
- lwr (lesswright): involved in, IMP PMID:27013244
- Su(var)2-10 (Suppressor of variegation 2-10): involved in, IMP PMID:27013244

GO term: positive regulation of somatic stem cell division
Any process that activates or increases the frequency, rate or extent of somatic stem cell division.
Identifier: GO:1904677
Synonyms: positive regulation of somatic stem cell renewal; up regulation of somatic stem cell division; up regulation of somatic stem cell renewal; up-regulation of somatic stem cell division; up-regulation of somatic stem cell renewal; upregulation of somatic stem cell division
Parent terms: is a positive regulation of cell division; is a regulation of somatic stem cell division
Regulates: positively regulates somatic stem cell division
